Organism: Danio rerio
Source: Alliance of Genome Resources disease annotations
Evidence codes: IEA electronic annotation

Associated genes (1):
- fgfr3 (fibroblast growth factor receptor 3): marker via orthology, IEA based on FGFR3 (Hsa)

Disease: tonsil squamous cell carcinoma
A tonsil cancer that has material basis in squamous cells.
Identifier: DOID:0050920
Synonyms: tonsillar squamous cell carcinoma
Parent terms: is a pharynx squamous cell carcinoma; is a tonsil cancer
